# Cone cell, Retina, Retinoblastoma

Organism: Homo sapiens
Source: CellMarker 2.0
Tissue: Retina
Condition: Retinoblastoma

Marker genes (9):
- ARR3 (arrestin 3): experiment (PMID 34552068)
- GNAT2 (G protein subunit alpha transducin 2): experiment (PMID 34552068)
- GNGT2 (G protein subunit gamma transducin 2): experiment (PMID 34552068)
- GUCA1A (guanylate cyclase activator 1A): experiment (PMID 34552068)
- GUCA1B (guanylate cyclase activator 1B): experiment (PMID 34552068)
- GUCA1C (guanylate cyclase activator 1C): experiment (PMID 34552068)
- OPN1SW (opsin 1, short wave sensitive): experiment (PMID 34552068)
- PDE6C (phosphodiesterase 6C): experiment (PMID 34552068)
- PDE6H (phosphodiesterase 6H): experiment (PMID 34552068)

Cell Ontology: CL:0000573
Papers: A high-risk retinoblastoma subtype with stemness features, dedifferentiated cone states and neuronal/ganglion cell gene expression. Nature communications 2021 (PMID 34552068)
